Gene list: Spleen-classical monocyte
Species: Homo sapiens
Database: Harmonizome dataset Tabula Sapiens Gene-Cell Associations
Description: classical monocyte from spleen associated with CL_0000860 (Tabula Sapiens)
Set type: cell type
Association: gene-cell type associations by differential expression of gene across cell types
Measurement: gene expression by RNA-seq

Genes (100):
NLRP3, THBS1, ITGAX, PLAUR, C5AR1, AREG, RNF144B, SAMSN1, SLC43A2, TNFRSF1B, CCRL2, SERPINB9, C5AR2, SRGN, FGL2, PLEK, RILPL2, STX11, CARD16, NAAA, PTPRE, CLEC4E, MXD1, MYD88, RIPK2,
METRNL, LIPN, BCL2A1, IFI30, AIF1, EREG, AMPD2, SCLT1, NAMPT, BID, SULT1A1, RAB20, GNA13, ADGRE2, CD300E, THEMIS2, CHMP1B, COTL1, CASP5, SLC16A6, NR4A3, NDEL1, HBEGF, TMEM170B, SLC22A13,
RNASE3, SLC11A1, CD55, SH2B3, ABI3, NOD2, CASP9, GPCPD1, IRAK3, SPATA13, IL1B, IL10, TFRC, PPIF, MAP3K8, MAPK7, NAIP, STXBP2, CHRNE, DHX34, IL15, CPPED1, CASP1, RIN3, DPYD,
AP1S2, OXSR1, ATP1B3, NBPF26, SH3TC1, LYN, AGTPBP1, MAT2A, MYO1G, ZNF281, SIRPB1, ITGA4, SECTM1, SH3BGRL3, GPR35, RNF149, AOAH, CTSS, CMTM6, PAG1, PFKFB3, NHLH1, CHD1, MAFB, CACNA2D4
